Organism: Rattus norvegicus
Source: Gene Ontology annotations
Aspect: cellular component
Evidence codes: IEA electronic annotation; ISO sequence orthology

Genes annotated directly (1):
- Fbxo7 (F-box protein 7): located in, IEA; ISO

GO term: Lewy neurite
Elongated neuronal process, often with side branches and more than one branching point, described in brains of patients with Parkinson's disease. Lewy neurites stain positively for ubiquitin in brainstem and forebrain regions affected in Parkinson's disease.
Identifier: GO:0097462
Parent terms: is a neuron projection
